# regulation of blood vessel endothelial cell migration

Organism: Danio rerio
Source: ZFIN single-gene phenotypes, by affected structure or process
Aspect: biological process

Any process that modulates the frequency, rate or extent of the migration of the endothelial cells of blood vessels.

Genes whose perturbation gives this phenotype (2):
- notch1b (notch receptor 1b): (disrupted) y1Tg + MO2-notch1b ZDB-PUB-070210-29
- dll4 (delta like canonical Notch ligand 4): (disrupted) y1Tg + MO3-dll4 ZDB-PUB-070210-29

Identifier: GO:0043535
Parent terms: is a regulation of endothelial cell migration
Regulates: regulates blood vessel endothelial cell migration
